Organism: Homo sapiens
Source: miEAA, miRTarBase mature

microRNAs (66):
hsa-miR-106b-5p, hsa-miR-1184, hsa-miR-1205, hsa-miR-1226-3p, hsa-miR-122b-3p, hsa-miR-1260a, hsa-miR-1260b, hsa-miR-1279, hsa-miR-129-1-3p, hsa-miR-129-2-3p, hsa-miR-149-5p, hsa-miR-153-5p, hsa-miR-16-5p, hsa-miR-17-3p, hsa-miR-17-5p, hsa-miR-188-3p, hsa-miR-18a-3p, hsa-miR-18b-3p, hsa-miR-204-3p, hsa-miR-20a-5p, hsa-miR-20b-5p, hsa-miR-21-3p, hsa-miR-216b-5p, hsa-miR-30a-3p, hsa-miR-3156-3p,
hsa-miR-3158-5p, hsa-miR-3187-3p, hsa-miR-3192-5p, hsa-miR-326, hsa-miR-330-5p, hsa-miR-34a-5p, hsa-miR-3651, hsa-miR-3934-5p, hsa-miR-4300, hsa-miR-4314, hsa-miR-4324, hsa-miR-4529-5p, hsa-miR-4646-5p, hsa-miR-4687-5p, hsa-miR-4717-3p, hsa-miR-4722-3p, hsa-miR-4726-3p, hsa-miR-4769-3p, hsa-miR-514a-5p, hsa-miR-519d-3p, hsa-miR-5591-3p, hsa-miR-5591-5p, hsa-miR-6090, hsa-miR-619-5p, hsa-miR-644a,
hsa-miR-6506-5p, hsa-miR-6511b-5p, hsa-miR-6514-3p, hsa-miR-652-3p, hsa-miR-663b, hsa-miR-6726-5p, hsa-miR-6727-3p, hsa-miR-6779-3p, hsa-miR-6811-5p, hsa-miR-6817-5p, hsa-miR-6827-5p, hsa-miR-6894-3p, hsa-miR-7108-5p, hsa-miR-920, hsa-miR-93-5p, hsa-miR-98-5p

microRNA set: NUP98
